Organism: Homo sapiens
Source: ChIP-Atlas target genes
Method: ChIP-seq peaks within 1 kb of the transcription start site, averaged over public experiments; at most 1,000 genes are listed

Genes ranked by mean peak score (1000):
CRY2, PER2, AGAP11, DBP, CRY1, NKIRAS1, NR1D2, GET4, CIART, PLD6, TEF, KAT5, CDK4, NR6A1, IFT38, RALGDS, TRAPPC6A, BLOC1S3, NPTN, RORC, PIP4P1, SNRPE, ANKRD12, LAMP1, EIF5A2,
NR1D1, NOL8, CENPP, RAD9A, SLC35A5, ATG3, PFDN4, YPEL5, TMEM116, ERP29, COMMD8, PER3, LRRC56, PTBP1, KHDRBS1, OSGIN1, BCAS3, MAPK6, PLEKHF2, CLN6, RNF43, HPS5, GTF2H1, CLCN7, HOXC13,
TXNIP, TRIM37, CSDE1, LNX1, FAM76A, HOOK2, DDX5, GTF3A, ERCC6L2, OSGEP, APEX1, MTHFR, CLCN6, ZNF292, STX4, AVPI1, UVRAG, SLC20A1, ARRDC4, ARFGEF2, VPS11, USP32, UBE2B, CDKL3, EMC2,
VPS26A, MAP2K7, ISOC2, RNASEK, HIF1A, AP5Z1, SPG21, DAZAP2, ILF3, CCDC85B, CDK12, DDX42, CCDC47, WASHC2A, PPP1R3C, S100A13, CHTOP, MTHFD1L, HES4, FNIP1, SNRPA, ACTMAP, DENR, APPBP2, PC,
LRATD2, PHKG2, SERF2, INAFM1, CAMKK1, TRAPPC2L, GALNS, PPM1D, UBAP2L, LTAP1, PNPLA7, MRPL40, HIRA, PMS2, AIMP2, G3BP1, RFESD, EIF3B, SLC33A1, SLC25A13, RPUSD4, SIRAL1, NUDCD3, WASHC2C, FAM117B,
ZNRF2, CREBRF, MORF4L1, IFRD2, ALG13, CCDC24, PRDX6, SRP54, UTP18, MBTD1, CEP63, ANAPC13, SLC35B2, SPNS1, WDR62, THAP8, KMT2E, PRORP, PPP2R3C, GMFB, EPC1, ZNF331, MAPK1IP1L, TMEM185B, NCOA3,
QTGAL, NME1-NME2, NME1, BRIP1, CPEB1, PRKAR1A, TIMM22, SDR39U1, ZNF438, HBP1, DPP3, SRSF1, GTF2A1, ZNF263, RRAGC, TRMO, ATP6V1H, TRIQK, ADNP2, RCCD1, NFX1, XPOT, CSTF1, AURKA, COQ10B,
HMGB2, GYG1, GSK3B, TOB1, HERC3, SLC25A36, TKTL1, TEX28, SRSF5, MAP4K1, EIF3K, THOC7, ATXN7, PRPF3, ATXN2, FLCN, CHFR, TMEM18, CLTC, USP36, GBE1, PSMD5, PPP1R3D, IP6K1, FAM217B,
GCDH, TUBD1, RPS6KB1, LRFN4, ATOSA, TCF25, TPD52L2, PER1, UBE2Q1, CCNL1, DACT3, CUTA, ARRDC3, ZBTB37, RAB17, MEA1, KLHDC3, NEURL2, CTSA, DHPS, ZNF706, PDE12, PTCD3, POLR1A, SRCAP,
LOC730183, PUM2, SENP8, MYO9A, COX14, EPM2A, SNAP29, PI4KA, NRAS, SCAF11, CLN3, SEPTIN2, HDLBP, MADD, RMND1, DCPH1, THAP5, DNAJB9, PAF1, THNSL1, SUMF1, KDM4C, NBN, GGA2, RNF13,
MARCHF8, COL6A1, STAT6, ZNF687, ZC3H4, EIF1, HNRNPF, BHLHE40, NAA50, EED, ATP6V1A, ATP6V0B, RMI1, HNRNPK, FZD1, BCLAF1, BLVRB, PPAT, PAICS, POLI, MYL12A, RPS11, TM9SF1, G6PC3, HEXA,
CENPN, AKT1S1, ZZZ3, RRAGB, COMMD9, EIF4B, PPFIA4, H2BC12, H2AC12, HSF2, MVB12A, PSMD6, NTMT1, HCFC1, TBCEL-TECTA, TBCEL, MTCH2, NFYC, CNNM2, UCP2, SPTBN4, ARIH1, CHMP2B, EPB41L4B, TBC1D17,
CD164, UNC13D, MED13, PNO1, SLC35H1, RFX3, SETD1A, MRPS23, UNK, ZCWPW1, MEPCE, HSPBAP1, SULF2, SLC25A26, PARD6B, DHX40, RIMBP2, NOP14, GRK4, BRPF1, WTAP, SOD2, TMEM141, FNBP4, SLC3A2,
DGAT2, SNX5, MGME1, SLC25A25, NAIF1, CDIPT, LAMC1, TENT5B, UCKL1, ATG101, YEATS4, ISG20, HNRNPA2B1, CBX3, ZNF335, SRP9, CASC3, MCM7, BAX, AP4M1, TIPARP, EXOSC5, BCKDHA, RNF223, KLF11,
TRIM8, DHODH, HNRNPH2, LARP1, HDAC4, CFAP251, RPSA, PRKCI, GABPB2, EIF4A1, COLEC11, CAP1, ESYT3, RBBP5, MTRNR2L8, ITGB1, CCDC107, PPP4R3B, CLN8, TUBA1B, HACL2, VPS33A, PDXDC1, MAL2, SLC35A4,
POLR1D, LNX2, KAT7, APBB3, ZFP91, CENPA, H4C15, H4C14, ENSA, TCERG1, CLK1, ADK, TUBA1C, GREB1, TMEM53, SYNCRIP, ARMH1, DDX3X, MOCS3, MAX, DPM1, CTDSP2, CD55, SREK1, RAD50,
KLHL12, STXBP4, COX11, ODAD1, RNF139, RBBP6, YARS1, S100PBP, NAPA, MMADHC, MZF1, WDR89, YWHAZ, ZFP1, SLC43A2, PCBP1, DDX59, TRIP6, TBC1D13, SKA2, PRR11, SPPL3, VMP1, PTRH2, NR1H2,
TADA3, ARPC4-TTLL3, ARPC4, SLC39A6, CD2BP2, ATIC, XRN2, THRAP3, SLC25A24, RLF, L3HYPDH, JKAMP, CYB561, RPS29, EIF4G1, RRAS, PPM1A, TMEM187, INO80, EIF5, TMCC1, PPP1R13L, POLR1G, SLC25A11, RNF167,
HEXIM2, EIF4A2, DLX4, ECH1, SPATA2, PRC1, TUFT1, DFFA, CALM2, ZNF84, FBXO5, LUC7L2, PDP2, STAM2, RNMT, MIMS1, COPS7A, TJP2, STMN1, BCL6, PIGO, MRPL36, MLH1, EPM2AIP1, LPXN,
KPNA2, TBC1D15, BCAS4, SLX1B, SLX1A, BOLA2B, BOLA2, TSTD2, NCBP1, SGO1, AMDHD2, UBR5, SMARCD2, ZNF219, PDCD6IP, PTP4A1, ASPH, GART, DDX43, PPIA, STX6, NSUN3, DHFR2, PRKDC, MCM4,
GPBP1, FAM53C, CDC25C, COX19, SLBP, TRMT112, PRDX5, NPM1, USP9X, TRIM59, CSRNP1, ANAPC7, SLC25A19, PIGW, MYO19, EIF3E, TATDN2, TARDBP, HIRIP3, UBQLN1, HNRNPA1, CBX5, CHKA, SCAF1, SLC2A4RG,
RBM3, PPP2R5C, PABPC1, ZFP62, CIPC, USP48, MTDH, FBXL18, RNFT1, PSME3, MED26, DPH1, NAMPT, AEN, JUNB, FBXO33, TUBGCP5, HES1, FBXW4, DNAJB1, PAK1IP1, LAMTOR4, C6orf52, TRA2A, ADGRE5,
OSGIN2, NAA38, HNRNPC, CYB5D1, ATF7-NPFF, ATF7, RIPK2, UQCRC2, ALDOA, PCNT, C21orf58, AP1G1, TBX2, SIRT4, CACYBP, PRMT2, MCCC1, IREB2, DDX23, PCIF1, STX16, ERGIC2, LRCH4, FBXO24, CYTH2,
BOLA2-SMG1P6, TMED10, DCBLD1, ZNF217, CCDC86, POLR2J3, WDR6, PES1, ARL4A, ZNF384, WDR74, MTRNR2L2, FAF1, MYL6, U2AF2, PLEKHG2, BCL9L, SRRT, SPTSSB, LTV1, SMG9, SERINC3, PGP, RNF31, PSME2,
FAF2, ARF6, HSPH1, SETDB1, PHF12, HSF1, BOP1, DUSP1, PPP1R15A, SLC35B1, MBNL1, GOLIM4, OGFOD2, TANC2, DARS1, TRA2B, TOP3A, SMCR8, TFAP2C, SPAG9, KIFC1, TAGLN2, TEX14, RAD51C, PSMC5,
FTSJ3, KHSRP, STK35, CHMP3, GMNN, CYC1, TMEM114, HNRNPD, MXD3, AHI1, TREX1, SLC49A4, MICU1, TIPIN, MATCAP2, DNAJB5, ANLN, ZBTB7B, PIK3R3, RITA1, OSBPL1A, DDX54, KPNA3, SRSF4, RRP9,
PARP3, CCDC6, LAMTOR1, SPATA17, NOP58, HNRNPH1, GPATCH2, METTL23, JMJD6, ELOB, APH1A, TIMM44, ZNF24, SOCS5, PNISR, DUS3L, ZNHIT1, PLOD3, METTL1, EEF1AKMT3, DNAJB12, TSPAN31, NPC1, NCAPD2, MRPL51,
DVL2, RABGGTA, PNPO, EGR1, PPIL3, NIF3L1, RPS19, MRPS18B, SYNRG, LYSET, MOAP1, DDX6, AIG1, PPP1R15B, JADE2, CIC, SLC25A10, PAIP2, SERTAD3, TNFRSF12A, TET3, SENP2, HNRNPA0, C17orf58, ZAR1L,
FAM86B1, BRCA2, NUP188, MAF1, DYNC2I2, DOLK, CC2D1B, SUPV3L1, SF3B4, CANX, COPS3, BRD2, TOR1AIP1, ZC3H11A, SESN1, IQSEC1, DDTL, DDT, DDIT4, CEP57L1, SPATC1L, SARAF, CREBZF, ALOXE3, RPL27,
MED1, CHD1, NAB2, KRT80, KMT5C, LRPPRC, GOLGA5, SAE1, SOX12, LYRM1, DCLRE1B, BFAR, AP4B1, HIPK1, PPP5D1P, PDPR, CALM3, GABPB1, SLC35E2A, LIN54, TAX1BP3, EMC6, SERPINE1, MDM2, LDHA,
PDIA4, GPRC5A, TSPAN4, RSRP1, GNB2, CEP15, FMC1-LUC7L2, FMC1, TBL1X, SYT1, UBE2M, CAD, AMOTL2, SMC4, IFT80, ARF3, ZNF57, NUCLEOLIN, CBLL1, TSLIG1, RBBP4, ORC4, MBD5, DUSP7, NOCT,
NAT10, DOP1B, ZNF286A, SLC30A1, PRMT2IP, PLK4, PMEPA1, RBM8A, NQO1, RPL10, TOR3A, ETF1, TSPYL1, NOL11, DSE, C1orf174, ATP5MC1, UBE2T, RIMOC1, C14orf93, TFDP1, STAG2, MBTPS1, CEP152, UBC,
MAT2A, TAF9, RAD17, LRP10, ATP6V1G1, AK6, ANKFY1, PPP4R3A, PKNOX1, ITPRID2, GNA13, DUSP28, ANKMY1, MTMR14, LONP1, CATSPERD, SRSF7, RSL1D1, DMTF1, TNPO2, ZBTB21, PPP2CA, PMVK, KIF22, GABPA,
FUBP1, DNAJB4, ATP5PF, FANCC, RBM15, NCBP2AS2, NCBP2, ZBTB10, WDR81, ST20-MTHFS, POP7, H3C15, H3C14, H2AC19, H2AC18, SBDS, PSMD9, OPLAH, HPD, VAPB, CNPY2, SRSF6, RCE1, SLC60A2, CAMLG,
BRWD1, ZNF778, RNH1, DCUN1D3, ZZEF1, ICAM5, CYB5D2, TSC22D1, PHC3, TRIM52, PNRC1, FOS, BHLHE41, TIMM9, KIAA0586, TMEM151A, TAF7, ACAD9, STK40, BCAS1, HPSE, GNAS, UBE2D3, TPT1, DOK7,
TDRD1, SLC39A4, LOC114841035, FKBP2, LEKR1, HSPA9, MED15, COQ7, RELL1, MYDGF, GRHL2, XKR9, LACTB2, YY1AP1, DAP3, CBFA2T2, WBP1, RPF2, SYVN1, ZNF672, RPL15, RACGAP1, CSE1L, SMG8, KEAP1,
THAP6, SLC35E2B, NPDC1, ATAD2, EBAG9, ZCWPW2, MPZL3, KLF10, AZI2, TMEM260, CCNB1, UBE2I, MARVELD2, FAM234A, MRPL27, EME1, NUP42, ERAP1, EIF2B5, ZBTB40, PTPN1, RGS9BP, ANKRD27, ZC3H6, STRADA,
SSBP1, H4C11, WWOX, HNRNPDL, HARBI1, ESRP2, ENOPH1, ATG13, UTP11, TM9SF4, GPBP1L1, RAD23A, FAM86B2, UBA1, CMTR2, BUB3, NRDC, DDX19B, RNF6, IMMT, SPOP, POLD3, RIN2, CCT2, HOXB7,
ANP32B, PLEC, KRT18, TMEM248, DIAPH1, TANK, IGSF9, GABARAPL2, PPIG, CUL5, ZNF696, CNOT2, ZBTB4, SEPTIN9, POLR2A, MTHFD2, LLGL2, ATL2, NRL, FUS, DCAF11, ZER1, ZNF274, RBM22, WDR25,
WARS1, TTC32, LDAH, IRF2BPL, H2AC21, UBFD1, TBC1D30, NR4A1, GNS, ESYT1, EARS2, TRIM33, TMEM138, CYB561A3, MACROD2, ST6GALNAC2, ELK4, PTOV1, NUTM1, NOP10, GSPT1, JUND, SELENOW, LSM5, AVL9

Factor: CLOCK (clock circadian regulator)
